Organism: Homo sapiens
Source: Rat Genome Database disease ontology annotations
Evidence codes: IAGP association of genotype and phenotype

Genes annotated directly (4):
- FRG1 (FSHD region gene 1): IAGP from ClinVar
- GP1BA (glycoprotein Ib platelet subunit alpha): IAGP from ClinVar PMID:25741868
- RAB10 (RAB10, member RAS oncogene family): IAGP from ClinVar
- USF3 (upstream transcription factor family member 3): IAGP from ClinVar

Disease: CIC-rearranged sarcoma
An EWSERI-negative small round cell tumor that is characterized by a recurrent translocation involving the CIC gene on chromosome 19 and either DUX4 gene on chromosome 4 or DUX4L gene on chromosome 10. The translocation results in either CIC-DUX4, t(4;19)(q35;q13) or CIC-DUX4L, t(10;19)(q26;q13) fusions.
Identifier: DOID:0081250
Synonyms: Capicua transcriptional repressor (CIC)-rearranged sarcoma; CIC-DUX SARCOMA
Parent terms: is a EWSR1-negative small round cell tumor
